Organism: Homo sapiens
Source: Enrichr library DisGeNET
Set type: genes associated with a disease
Resource: https://www.disgenet.org

Genes (70):
- ACTA1 (actin alpha 1, skeletal muscle)
- AGRN (agrin)
- ANO5 (anoctamin 5)
- CASQ1 (calsequestrin 1)
- CAVIN1 (caveolae associated protein 1)
- CNBP (CCHC-type zinc finger nucleic acid binding protein)
- COL6A1 (collagen type VI alpha 1 chain)
- COL6A2 (collagen type VI alpha 2 chain)
- COL6A3 (collagen type VI alpha 3 chain)
- COL9A3 (collagen type IX alpha 3 chain)
- COQ8A (coenzyme Q8A)
- CPT1C (carnitine palmitoyltransferase 1C)
- DGUOK (deoxyguanosine kinase)
- DMD (dystrophin)
- DNM2 (dynamin 2)
- DPAGT1 (dolichyl-phosphate N-acetylglucosaminephosphotransferase 1)
- DYSF (dysferlin)
- FHL1 (four and a half LIM domains 1)
- FKRP (fukutin related protein)
- FKTN (fukutin)
- FLAD1 (flavin adenine dinucleotide synthetase 1)
- FLNC (filamin C)
- GAA (alpha glucosidase)
- GAN (gigaxonin)
- GDAP1 (ganglioside induced differentiation associated protein 1)
- GMPPB (GDP-mannose pyrophosphorylase B)
- GNE (glucosamine (UDP-N-acetyl)-2-epimerase/N-acetylmannosamine kinase)
- HNRNPA1 (heterogeneous nuclear ribonucleoprotein A1)
- HNRNPA2B1 (heterogeneous nuclear ribonucleoprotein A2/B1)
- JPH1 (junctophilin 1)
- LAMP2 (lysosome associated membrane protein 2)
- LARGE1 (LARGE xylosyl- and glucuronyltransferase 1)
- LMNA (lamin A/C)
- LTBP4 (latent transforming growth factor beta binding protein 4)
- MFN2 (mitofusin 2)
- MT-ATP6 (mitochondrially encoded ATP synthase 6)
- MTMR2 (myotubularin related protein 2)
- MYH2 (myosin heavy chain 2)
- MYH7 (myosin heavy chain 7)
- MYOT (myotilin)
- NARS2 (asparaginyl-tRNA synthetase 2, mitochondrial)
- NEB (nebulin)
- OAT (ornithine aminotransferase)
- ORAI1 (ORAI calcium release-activated calcium modulator 1)
- PABPN1 (poly(A) binding protein nuclear 1)
- PLEKHG5 (pleckstrin homology and RhoGEF domain containing G5)
- PNPLA2 (patatin like domain 2, triacylglycerol lipase)
- POLG (DNA polymerase gamma, catalytic subunit)
- POMT2 (protein O-mannosyltransferase 2)
- PRKACA (protein kinase cAMP-activated catalytic subunit alpha)
- RBCK1 (RANBP2-type and C3HC4-type zinc finger containing 1)
- RYR1 (ryanodine receptor 1)
- SELENON (selenoprotein N)
- SGCD (sarcoglycan delta)
- SLC52A3 (solute carrier family 52 member 3)
- SMN1 (survival of motor neuron 1, telomeric)
- STIM1 (stromal interaction molecule 1)
- SYNE1 (spectrin repeat containing nuclear envelope protein 1)
- SYNE2 (spectrin repeat containing nuclear envelope protein 2)
- TFG (trafficking from ER to golgi regulator)
- TK2 (thymidine kinase 2)
- TMEM43 (transmembrane protein 43)
- TNXB (tenascin XB)
- TPM2 (tropomyosin 2)
- TPM3 (tropomyosin 3)
- TRDN (triadin)
- TTN (titin)
- TWNK (twinkle mtDNA helicase)
- VAPB (VAMP associated protein B and C)
- VCP (valosin containing protein)

Gene list: Proximal muscle weakness
